Gene set: vertebrate muscular system
Species: Homo sapiens
Database: Harmonizome dataset TISSUES Experimental Tissue Protein Expression Evidence Scores
Set type: tissue
Association: protein-tissue associations by integrating evidence from experimental studies
Measurement: association by data aggregation

Genes (1337):
EEF1A2, DES, PYGM, MYL1, ATP2A1, TTN, MT-ATP8, TNNI1, MYL11, ACTA1, CKM, RPL10, TNNC1, TNNC2, MYH7, CFD, PDK4, MB, ENO3, RPL18A, PPP1R27, GBX2, CASQ1, TNNT1, ACTN2,
MYLK2, DCXR, TLE5, TCAP, GAMT, H1-4, YBX3, HIGD2A, UBA52, TPI1, XIRP1, XIRP2, CNBP, MKNK2, PSMG1, DNASE1L1, SNORD1C, SOD2, SHISA4, LMOD2, ADSS1, RPS28, PFKM, C10orf71, RPL8,
RPL4, KLHL41, ECH1, HSPA1A, ACTC1, FHL1, FTH1, B2M, PSAP, OGDH, BIN1, NPPA, G0S2, ATP5PD, ATP5F1B, ATP5F1D, FUS, HSPB1, MYL12A, FITM1, UBB, UBC, ANKRD1, ANKRD2, FLNC,
MYOZ2, MYOZ1, FXYD1, FEM1A, CTDNEP1, SGCA, RPL37, NR4A1, MYL7, MYL2, MYL3, GYS1, ATP2A2, S100A1, NEB, PDE4DIP, SERPINF1, TPM2, TPM1, GAPDH, RPL3L, RPL32, ATF4, CA3, SIRT2,
TOB1, FABP3, RPL13A, RPLP0, CMYA5, NRAP, MYBPC2, MYBPC1, MDH2, SYNPO2L, TNNT3, TNNT2, PDLIM3, CAPNS1, TNNI2, TNNI3, PGAM2, ANKRD23, COQ8A, IDH2, NPPB, MRPL41, NPM1, RPL41, TXLNB,
CSRP3, NFE2L1, RYR1, RAD23A, CRYAB, UQCRC1, NDRG2, NHP2, NUCLEOLIN, EEF2, IFITM2, COX7A1, RPS11, RPS16, RPS18, COX6B1, TRIM63, CSDE1, CKB, HSP90AB1, RPL13, RPL18, HSPB6, TMEM38A, PCBP1,
MYOT, TRIP10, COX8A, CST3, CYC1, HSPA8, MYPN, FOXC1, ASB2, RPS4X, RPS5, RPS2, RPS9, RPSA, RPL29, GOT2, DUSP1, TPT1, MYH2, MYH1, MYH6, MYH4, ALDOA, TMOD4, ITGA7,
ART3, NR1D1, CALM2, CALM1, RPL36AL, TAGLN, PDK2, ATP5F1C, SLC36A2, BTG2, FHOD1, PSMB7, PSMB6, PSMB4, PSMB3, PSMB2, PPP3CB, RPL12, ENO1, OBSCN, MCL1, SORBS1, SORBS2, GHITM, PCNT,
DNPH1, HAGH, CDC37, LAMB2, MPHOSPH6, MGP, ADSL, CASQ2, TIMP1, XRCC6, KCNA5, OPTN, FTL, ACACB, BACC1, HES1, BCL6, ELP5, KLHDC3, HLA-B, ZNRD2, ABLIM1, GDI2, GDI1, COX5A,
COX5B, TRMT112, MPC2, MPC1, SLN, PHYH, SNRPD2, ADIPOR1, TUBA1B, TUBA1A, STOM, EEF1A1, CALR, CALU, PFN2, PAM, DCN, THRA, PDHA1, CKMT2, CALCOCO2, RGS5, DDA1, BLOC1S1, SLC38A2,
YBX1, SCN1B, IDI2, HNRNPA0, HOXA7, CTSB, CTSD, UBA1, PHF23, GLUL, NT5C1A, NACA, SYNGR2, USP19, UBAC1, FXR1, CHCHD2, CHCHD3, ZNF511, TSPYL1, TSPYL2, NUDC, UBL4A, SYNPO2, TXN2,
YWHAQ, YWHAG, YWHAE, PLD3, RPSA2, PPIG, NAA50, RBM24, TSR3, UBALD2, DCTN3, MXRA7, ITGB1, MAP3K20, APOBEC2, HNRNPR, C1QBP, HNRNPL, GADD45A, ZYG11B, REX1BD, MAP4, PLEKHF1, YY1AP1, SUPT4H1,
MAPKAPK3, MAPKAPK2, SGF29, TRAPPC1, RELA, HDGF, COPS6, COPS5, FDFT1, IGF2, PATL1, DYNLL1, GPS1, EGR1, MLIP, FBXO40, COL1A2, EIF1B, WBP2, WBP1, MORF4, PCM1, MRPL14, RNF123, RNF122,
RTRAF, NSA2, BAP1, SHARPIN, ZCCHC17, PCBP4, CAPZA2, RPL37A, PPP1R14B, ALKBH7, FOS, AKR1B1, DSC2, SOD1, PKIG, HCFC1R1, LYL1, SYNPO, ANP32B, NEDD8, LMOD3, RAB5B, COX6C, PNPO, LIMCH1,
RABAC1, RPS26, RPS27, RPS24, RPS25, RPS23, RPS20, RPS21, RPS29, PREB, TMBIM6, TMBIM1, TMSB4X, COX6A2, TRIM54, ATP6V1E1, KRTCAP2, PEBP1, PEBP4, SLC29A2, SLC29A1, DDI2, MRPS15, CD248, SNURF,
SSR2, PGK1, RPP25L, OXA1L, PCMT1, SLAIN2, HNRNPU, HNRNPK, HNRNPM, HNRNPC, HNRNPD, TADA3, CD59, SERINC3, PINK1, CAMTA1, CIPC, DCAF6, FBP2, OAZ1, URI1, EEF1G, EEF1D, RPL6, RPL5,
RPL3, ACO2, KLHL40, RPL7, WDR45, JSRP1, ITM2B, KLF2, MRPS18A, MRPS18B, VPS52, RTBDN, EDF1, FIS1, NOP53, DGCR6, TBC1D17, PTGIR, LAPTM4A, HHATL, RACK1, FHL2, GLRX5, S100A13, TNXB,
SNTA1, UBL5, UBL7, FLNA, MT2A, PSMD8, PSMD4, PSMD7, PSMD2, COPS7A, DKK3, RABGGTB, TUBB, HDAC2, POLD4, CEBPB, CTNNA1, SYNM, UBE2L3, TUBA8, ZC3H13, GRINA, FYCO1, TCEA3, APP,
IGFBP7, IGFBP5, TXNIP, CLIC5, SBDS, PAGR1, BRD2, DMD, AKIRIN2, SRRM2, PKD1, PRKACG, PRKACA, SH3BGR, MFGE8, H3-3B, H3-3A, ALPK3, RAP1B, MYF6, FNDC5, PALMD, ATP5F1A, CITED2, ENDOG,
LMNA, MARCKS, TMEM109, CHMP2A, DUSP26, STYXL2, UBE2D3, APOD, FBXO32, ALAS1, LGALS3BP, MRPL40, MRPL46, DHPS, CCDC3, HP, ACADVL, CAV2, CAV1, MRPS28, MRPS24, DEK, NIPSNAP2, ATP5PF, ATP5ME,
ATP5PO, ME2, ATP5F1E, CLPP, NHERF2, KRT10, CMTM2, CMTM1, NDUFA11, NDUFA12, NDUFA13, GNG5, SMARCE1, SMYD1, SMYD2, CLK1, SPATA33, ARHGAP45, B4GALT2, HSPB7, HSPB2, HSPB3, HSPB8, TAF7, HDLBP,
ATP5IF1, TMEM59, TMEM51, MGST3, PRPF8, CALML6, TMSB10, BABAM1, TRIM28, PPDPF, BAG3, BAG6, UTP11, ATXN10, MYL12B, NAP1L1, KANK2, CANX, TWF2, MAPK12, USO1, PTGDS, AK1, TBCB, TBCA,
BCKDK, SKP1, USP22, ADIRF, TECRL, TIMP3, DDX5, HLA-C, SLC7A2, HLA-E, IPO7, NME2P1, JPH2, AP1S2, ATP5MF, SF1, ACTB, MT1A, MMP2, MMP1, IRF2BP2, JUN, JUP, LTAP1, FSTL1,
GSK3A, FGF12, FGF17, DAZAP2, AQP1, ERAL1, TESK1, PKM, H3-4, ATP6V0B, ATP6V0C, ALDH2, UQCR10, ASAH1, EIF3C, EIF3D, EIF3G, CD81, BRI3, ARL6IP5, ANKRD9, NDUFAF3, PRKAR1A, SAR1B, LRRC39,
MFN2, SVIL, UQCRQ, UQCRH, UQCRB, BTF3, GPNMB, PSMA7, GUCD1, UBR3, CCNI, GSTP1, SDHA, SDHB, CAPZB, TOMM6, TOMM7, GSTO1, HMGB1, TGM2, EIF3H, EIF3K, EIF3L, EIF3A, EIF3B,
EIF3E, EIF3F, DNAJB6, DNAJB5, NENF, PADI2, PPP1R3C, PPP1R3B, PPP1R3A, CAST, ANXA6, SLC19A2, NXF1, PGM5, PGM1, RPL35A, PPP1R12B, ANGPTL2, BANF1, NMRK2, CALD1, RAB7A, EFEMP1, HNRNPH3, HNRNPUL2,
MYOZ3, HOXD11, LMCD1, POPDC2, POPDC3, LPL, KIF1C, ZFP36, SELENBP1, SLC25A23, PPDPFL, SNX15, GPD1, NRGN, EIF4EBP2, EEF1B2, HAX1, SPARC, DBNDD2, CIRBP, DBI, FILIP1, AMPD1, PRDX6, PRDX5,
PRDX3, PRDX2, PRDX1, ABRA, IFI27, CD34, CD36, ACADM, CSNK2B, CEBPD, IGFN1, MAF1, G6PC3, GPRC5B, RHOC, RHOB, RHOA, NPR3, HSPE1, DHRS7, NABP2, HRC, ECHS1, ENG, SET,
MAST2, TLN1, RNASEK, RNASE1, ECPAS, SGCB, RPL31, IDH3B, IDH3G, GADD45GIP1, VEGFA, FLOT1, EMC6, ARID5B, ZNF768, NDUFB9, NDUFB8, NDUFB7, NDUFB5, NDUFB4, NDUFB3, NDUFB2, NDUFB1, ANKRD40, PHB1,
ATRAID, KANSL1, RBM39, RBM38, TP53INP2, P4HB, GABARAP, CIZ1, TNFSF4, MYL6, MYL4, MYL9, CHRNB1, MAP2K2, ATP5MC3, ATP5MC2, TCEAL4, CAND2, GRN, RETREG1, ATP1A2, GPT2, MLF2, CFLAR, RAC1,
VCP, TUBG1, DNAJA2, MRPL24, LGALS3, LGALS1, ZFAND5, CAP2, ZFP36L1, CORO6, IL6ST, PHPT1, HSP90B1, CYSTM1, CAMSAP2, ACAT1, LIMD2, CDK16, LOC646903, FN1, MRPS34, HJV, PRKAA2, SPEG, STOML2,
GNAS, GET3, PLEKHM2, UBE2B, ROGDI, SLC44A2, COQ9, C1S, C1R, SMDT1, RNF5, HIPK3, NAPA, LARP1, SLC35B2, IGFBP6, EIF1, S100A6, LUM, TIMMDC1, RPS3A, TMEM143, ENSA, KIF23, NDUFV2,
SGTA, NRDC, AURKAIP1, PFDN5, DTNA, FAM89B, CRIP2, PLP2, TRDN, MDM2, CD63, PKN1, ISCU, EHBP1L1, USP13, OXCT1, POLR3GL, RAB2A, RAB21, CD74, RABGAP1L, TNS1, TPM3, FBXW5, ETFA,
ETFB, SH3RF2, PER1, PNRC1, PNRC2, EIF4G2, EIF4G1, CD151, CACNB1, TACC2, ADRM1, CACNG1, RPL38, RPL39, RPL36, RPL34, RPL35, RPL30, GPI, BHLHE40, RPL23A, BSG, DNTTIP1, UBE2M, NDUFA6,
NDUFA7, COXFA4, NDUFA5, NDUFA3, NDUFA1, NDUFA8, EIF5, SCAF8, TMEM63B, COA3, FBLN1, ALYREF, VAMP2, VAMP5, TGFBI, MYOM3, MYOM2, MYOM1, FLII, MFAP4, ATN1, TNIP1, ATP1B1, SNX3, RPL27A,
ORAI1, SELENOW, MED16, CNN1, EIF5A, BCL7B, APEX1, ASB12, NNT, HEXIM1, LILRB5, AP3D1, NOL3, CLPTM1, VEZF1, DLD, NUDT4, MEF2C, MEF2D, EPHX1, RPLP2, RPLP1, KTN1, HECTD1, ZNF106,
ATP5MK, UCP3, NUP210L, CCN2, HADHB, HADHA, RPS19BP1, LMO7, ATPAF1, PSMC1, PSMC3, PHB2, LUC7L2, FRMD8, THRAP3, GSTM2, GSTM4, SQSTM1, CCDC69, PDZD9, WTAP, PACS2, RNF167, ZBTB47, WDTC1,
PPP1R1A, PPP1R10, RRAD, RNPS1, MYBPC3, USF2, SLIRP, DDN, MTSS2, MDH1, AKT2, SRP14, AOPEP, DPEP1, MAP7D1, SMARCD3, SERPINE1, SERPINE2, PDLIM5, PDLIM7, PDLIM1, QKI, SLC25A3, RTN4, RTN2,
IER5, PKP2, FILIP1L, NOXO1, RAB12, RAB1B, NAXE, UGP2, SLMAP, ATG9A, SPMIP2, HOMER3, UQCRFS1, PRMT1, NANOS1, DDIT4L, GCDH, MN1, MLXIP, JUNB, JUND, ATP5MJ, RHOQ, CD14, PTX3,
DDB1, DYRK1B, IMPA2, CLU, INPPL1, ACTG1, RPS15A, QARS, IFITM3, CUTA, CUTC, IFITM1, COQ10A, PTMAP7, CHRND, KEAP1, SLC6A8, NEXN, NR1H2, SEPTIN7, SEPTIN1, SEPTIN2, EPN1, SARAF, KDELR1,
ST13, PLEC, PKDCC, ATP6V1F, CYB5R3, CYB5R1, CD99, INHBB, SLC2A4RG, GOLGA4, PTMS, TRAP1, RAD23B, LDHA, LDHB, CFL2, CFL1, RNF10, COX4I1, ATP6V0E1, SIX1, UQCRC2, TMEM14B, ZMAT2, TUFM,
NDRG4, SRSF5, SRSF6, SRF, SRL, SRM, TIMM17B, PIGT, MIR1-1HG, SAP18, PTOV1, AKAP1, RNF157, GUK1, ATP5MG, UCP2, HBA2, ZNF91, AHNAK, RPL36A, SZRD1, PPP1R15A, KLF10, NDUFS1, NDUFS2,
NDUFS3, NDUFS4, NDUFS5, NDUFS7, NDUFS8, CLTB, PRKAG3, NFIL3, COX7A2, MTHFD1, FEZ2, ATP6AP1, TENT4A, COX7B, COX7C, UBAP2, KLHL31, GNAI2, ACHE, RPS13, RPS12, RPS17, RPS15, RPS14, RPS19,
RRAGA, MYO18A, EIF4A2, CRAT, SLC25A11, RAB11B, MRFAP1, RDX, DHCR24, PARK7, NDUFA10, IDH3A, VIM, AP2M1, AGL, MAF, COL1A1, ARF1, PRADC1, SCN4A, CLIP1, LYSMD1, SMARCA5, ANXA11, MRPL2,
MRPL9, PTP4A1, PTP4A2, PA2G4, UQCC2, POLR2E, POLR2I, POLR2J, FAM234A, UACA, ZIC3, CACNA1S, DEPTOR, MIR1244-1, SCYL1, CDK9, RPL14, RPL15, RPL11, RPL19, RABEP2, MORF4L2, SAT1, NSF, F8A2,
UBXN6, ECI2, SYVN1, MYH13, PPP2R1A, NAA38, NDUFC2, SF3A1, SSNA1, C12orf57, A2M, FAU, HNRNPA2B1, PCBP2, NDUFAB1, HEBP2, TRIR, C19orf47, SPARCL1, MYOG, CCDC124, STK25, ATP5PB, GABARAPL1, GABARAPL3,
GABARAPL2, PSME1, MTFR1L, GRHPR, GMPR, GSN, PABPC4, GSTK1, SERBP1, ALKBH5, MRPL37, MRPL34, SAA1, ELOB, BCKDHA, MON1A, PPM1B, C3, C7, CS, AP3B2, SPAG7, NFKBIA, PPP1CB, PPP1CA,
SRP9, ZYX, NUCB1, VPS72, STARD7, DDX17, PACSIN3, COPE, PNPLA2, SFPQ, WBP11, PALLD, SLC35A4, PMP22, RBPMS, HCFC1, POP7, PRG4, ZNF358, ARL8A, DUSP13B, TUBA4A, FIBP, ATP6V1G2, LAMTOR5,
LAMTOR1, CYCS, STAC3, ANAPC16, ANAPC11, RTL8C, LSM12, DYSF, TAF10, TAF15, NDUFV1, DYNLRB1, CCN1, ARAF, BHLHE41, CARM1, SMTNL1, SERPING1, LY6E, TSPAN7, THBS4, DSTN, HSP90AA1, HSPA9, HNRNPDL,
DMAC1, SRPK3, ASB5, DMAC2, TMSB4XP4, NUTF2, DLST, SLC25A6, SLC25A5, SLC25A4, KIF5B, USP48, USP43, RPS7, RPS6, RPS3, VDAC3, VDAC2, VDAC1, RPS8, RPL28, RPL24, RPL27, RPL26, RPL21,
RPL23, RPL22, ACSL1, SMPX, NEBL, DECR1, COMMD1, COL3A1, MUSTN1, SLC2A4, CREBBP, SF3B5, ADD1, IK, NDUFB10, GOT1, TECR, DUSP7, DUSP3, BMP10, SUMO3, ACTA2, PLN, SPCS2, PEA15,
BNC2, BZW2, LDB3, LDB1, LIN9, ATP5MC1, MYH8, VGLL2, APLP2, ADPRHL1, STUB1, CAPN3, PRRC2A, FKBP5, FKBP8, GPX3, GPX4, RCAN2, CAVIN4, YIPF3, EIF4H, EIF4B, RPL10A, USP2, BGN,
BLCAP, STAT3, SUCLG1, TMOD1, BTBD6, BTBD1, NFIC, CAVIN1, NFIX, RPL17P9, SNX32, CKAP4, RPL9, S100A11, S100A10, CACNA2D1, H2AZ1, ANXA1, ANXA5, RBFOX2, TOMM20, MYL6B, POSTN, PGAM1, EML6,
CCL2, RAMAC, TMSB4XP8, RPS26P6, RPL17, PLEKHA7, PPM1G, SRPX, RPS27A, HSPA5, PGAM4, SNX22
